Phenotype: increased circulating parathyroid hormone level
Species: Mus musculus
Database: Mouse Genome Informatics, Mammalian Phenotype annotations of single-gene genotypes
Description: greater blood concentration of the hormone that regulates and maintains intracellular calcium levels in the body
Identifier: MP:0002904
Synonyms: increased circulating level of parathyroid hormone; increased circulating PTH level
Parent terms: is a abnormal circulating parathyroid hormone level; is a increased circulating hormone level

Genes whose perturbation gives this phenotype (18):
- Casr (calcium-sensing receptor): Casr<tm1Ces>/Casr<tm1Ces> PMID:7493018; Casr<tm1Ces>/Casr<+> PMID:7493018
- Cdc73 (cell division cycle 73, Paf1/RNA polymerase II complex component): Cdc73<Gt(RRE190)Byg>/Cdc73<+> PMID:28288139
- Clcn7 (chloride channel, voltage-sensitive 7): Clcn7<tm1.1Teti>/Clcn7<+> PMID:24185277
- Cldn16 (claudin 16): Cldn16<tm1.1Dmu>/Cldn16<tm1.1Dmu> PMID:20147368
- Col1a1 (collagen, type I, alpha 1): Col1a1<Aga2>/Col1a1<+> PMID:18248096
- Cyp27b1 (cytochrome P450, family 27, subfamily b, polypeptide 1): Cyp27b1<tm1Dgo>/Cyp27b1<tm1Dgo> PMID:11416220; Cyp27b1<tm1Star>/Cyp27b1<tm1Star> PMID:11416036
- Dmp1 (dentin matrix protein 1): Dmp1<tm1Mis>/Dmp1<tm1Mis> PMID:17033621
- Gnas (GNAS complex locus): Gnas<Oedsml>/Gnas<+> PMID:15273687; Gnas<tm1Lsw>/Gnas<+> PMID:9671744
- Il6st (interleukin 6 signal transducer): Il6st<tm1Kish>/Il6st<tm1Kish> PMID:14617570
- Phex (phosphate regulating endopeptidase homolog, X-linked): Phex<Mhdabap024>/Y PMID:29735309; Phex<Mhdabap024>/Phex<+> PMID:29735309
- Prkar1a (protein kinase, cAMP dependent regulatory, type I, alpha): Prkar1a<tm1.1Geno>/Prkar1a<+> PMID:27589370
- Prlr (prolactin receptor): Prlr<tm1Cnp>/Prlr<tm1Cnp> PMID:9886812
- Slc24a3 (solute carrier family 24 (sodium/potassium/calcium exchanger), member 3): Slc24a3<em#Ebje>/Slc24a3<em#Ebje> PMID:28602864
- Smpd3 (sphingomyelin phosphodiesterase 3, neutral): Smpd3<fro>/Smpd3<fro> PMID:16025116
- Snx10 (sorting nexin 10): Snx10<tm1a(EUCOMM)Raba>/Snx10<tm1a(EUCOMM)Raba> PMID:25811986
- Tfap2b (transcription factor AP-2 beta): Tfap2b<tm1Rbu>/Tfap2b<tm1Rbu> PMID:12695560
- Tmem174 (transmembrane protein 174): Tmem174<tm1Myz>/Tmem174<tm1Myz> PMID:35459732
- Vdr (vitamin D (1,25-dihydroxyvitamin D3) receptor): Vdr<tm1Mbd>/Vdr<tm1Mbd> PMID:10910362; Vdr<tm1Tyam>/Vdr<tm1Tyam> PMID:15998839; Vdr<tm1.1Gcm>/Vdr<tm1.1Gcm> PMID:11687634; 2 more
